Organism: Homo sapiens
Source: Harmonizome dataset GO Cellular Component Annotations 2015
Set type: cellular component

Genes (10):
WASHC4 WASHC5 WASHC3 DNAJC13 CAPZA1 WASHC1 WASHC2A CAPZB SNX27 WASHC2C

Gene list: wash complex
A protein complex that localizes at the surface of endosomes, where it recruits and activates the Arp2/3 complex to induce actin polymerization. In human, the WASH complex is composed of F-actin-capping protein subunits alpha and beta, WASH1, FAM21, KIAA1033, KIAA0196 and CCDC53. (Gene Ontology, GO_0071203)
Link: http://amigo.geneontology.org/amigo/term/GO:0071203
